regulation of endocannabinoid signaling pathway
Canis lupus familiaris, Gene Ontology annotations

Any process that modulates the frequency, rate or extent of endocannabinoid signaling pathway.

Identifier: GO:2000124
Synonyms: regulation of endocannabinoid signalling pathway
Parent terms: is a regulation of G protein-coupled receptor signaling pathway
Regulates: regulates endocannabinoid signaling pathway
Aspect: biological process
Evidence codes: IEA electronic annotation

Genes annotated directly (1):
- CAMK2A (calcium/calmodulin dependent protein kinase II alpha): involved in, IEA
